punctate
Homo sapiens, Harmonizome dataset GeneRIF Biological Term Annotations

Set type: biological term
Association: gene-biological term associations from literature-supported statements describing functions of genes
Measurement: association by literature curation

Genes (33):
- AAGAB (alpha and gamma adaptin binding protein)
- ALG2 (ALG2 alpha-1,3/1,6-mannosyltransferase)
- ARPC2 (actin related protein 2/3 complex subunit 2)
- CGAS (cyclic GMP-AMP synthase)
- COL14A1 (collagen type XIV alpha 1 chain)
- CXCL12 (C-X-C motif chemokine ligand 12)
- E2F6 (E2F transcription factor 6)
- EDN1 (endothelin 1)
- EHD1 (EH domain containing 1)
- F10 (coagulation factor X)
- F2RL2 (coagulation factor II thrombin receptor like 2)
- FCER2 (Fc epsilon receptor II)
- GJB1 (gap junction protein beta 1)
- GNA12 (G protein subunit alpha 12)
- HCN1 (hyperpolarization activated cyclic nucleotide gated potassium channel 1)
- IL10 (interleukin 10)
- LAMA1 (laminin subunit alpha 1)
- LRP5 (LDL receptor related protein 5)
- MCM3AP (minichromosome maintenance complex component 3 associated protein)
- MCOLN1 (mucolipin TRP cation channel 1)
- NOX1 (NADPH oxidase 1)
- PKP1 (plakophilin 1)
- PML (PML nuclear body scaffold)
- RET (ret proto-oncogene)
- SLC17A5 (solute carrier family 17 member 5)
- SNCA (synuclein alpha)
- SOX6 (SRY-box transcription factor 6)
- SRSF3 (serine and arginine rich splicing factor 3)
- SUMO1 (small ubiquitin like modifier 1)
- TIA1 (TIA1 cytotoxic granule associated RNA binding protein)
- TNF (tumor necrosis factor)
- TOPORS (TOP1 binding arginine/serine rich protein, E3 ubiquitin ligase)
- ZMYM2 (zinc finger MYM-type containing 2)
